GAD Gene-Disease Associations
Organism: Homo sapiens
Source: Harmonizome
Gene-disease associations curated from genetic association studies

## atrial fibrillation; hypertension; hypertrophy, left ventricular; left ventricular hypertrophy
disease cluster belonging to disease group cardiovascular (Genetic Association Database)
Genes: MMP2, TIMP2

## multiple organ failure; respiratory distress syndrome, adult; sepsis
disease cluster belonging to disease group immune (Genetic Association Database)
Genes: NOS3

## aids-related opportunistic infections; herpes genitalis
disease cluster belonging to disease group infection (Genetic Association Database)
Genes: APOE

## addison disease; autoimmune diseases; graves disease; hashimoto disease; thyroid diseases
disease cluster belonging to disease group immune (Genetic Association Database)
Genes: DNASE1

## burns; sepsis
disease cluster belonging to disease group unknown (Genetic Association Database)
Genes: CD14

## renal involvement and renal sequelae
disease cluster belonging to disease group other (Genetic Association Database)
Genes: IL1RN

## body weight; coronary disease
disease cluster belonging to disease group unknown (Genetic Association Database)
Genes: APOE

## reduced hdl cholesterol and lpa-i
disease cluster belonging to disease group metabolic (Genetic Association Database)
Genes: APOA1

## coronary artery disease; hyperlipoproteinemia type ii
disease cluster belonging to disease group cardiovascular (Genetic Association Database)
Genes: AGT, LDLR

## urinary tract symptoms, prostate volume, uroflow and psa
disease cluster belonging to disease group unknown (Genetic Association Database)
Genes: CYP19A1, CYP3A4

## confusion; epilepsy, temporal lobe
disease cluster belonging to disease group unknown (Genetic Association Database)
Genes: APOE

## carcinoma, squamous cell; kidney neoplasms; lung neoplasms; neoplasm of lung ; squamous cell carcinoma
disease cluster belonging to disease group cancer (Genetic Association Database)
Genes: CHEK2

## reduced plasma concentrations of repaglinide
disease cluster belonging to disease group other (Genetic Association Database)
Genes: CYP2C8

## postoperative complications; pulmonary embolism; pulmonary embolisms; venous thromboembolism
disease cluster belonging to disease group unknown (Genetic Association Database)
Genes: F5

## alcohol withdrawal delirium; alcoholism
disease cluster belonging to disease group chemdependency (Genetic Association Database)
Genes: ADH1C, CDH13

## cholesterol, hdl; cholesterol, total; insulin; cortisol
disease cluster belonging to disease group metabolic (Genetic Association Database)
Genes: NR3C1

## diabetes, type 2; hypertension; insulin; obesity
disease cluster belonging to disease group metabolic (Genetic Association Database)
Genes: INSR, IRS1

## chemotherapy-induced pulmonary fibrosis
disease cluster belonging to disease group other (Genetic Association Database)
Genes: TNF

## diabetes mellitus type ii; diabetes mellitus, type 2; hyperlipidemias; obesity
disease cluster belonging to disease group metabolic (Genetic Association Database)
Genes: LIPC

## hyperandrogenism; ovarian diseases
disease cluster belonging to disease group metabolic (Genetic Association Database)
Genes: AR

## atherosclerosis; cerebral infarction; stroke
disease cluster belonging to disease group cardiovascular (Genetic Association Database)
Genes: APOE

## apoplexy; diabetes mellitus type ii; diabetes mellitus, type 2; stroke
disease cluster belonging to disease group unknown (Genetic Association Database)
Genes: ACE

## abnormal fibrin polymerization and thrombophilia
disease cluster belonging to disease group other (Genetic Association Database)
Genes: FGA

## diabetes mellitus; diabetes mellitus, type 2
disease cluster belonging to disease group unknown (Genetic Association Database)
Genes: WFS1

## chronic hepatitis c virus infection.
disease cluster belonging to disease group infection (Genetic Association Database)
Genes: F5

## down syndrome; hirschsprung disease; nondisjunction, genetic
disease cluster belonging to disease group developmental (Genetic Association Database)
Genes: RET

## spontaneous preterm birth
disease cluster belonging to disease group reproduction (Genetic Association Database)
Genes: IL4

## renal amyloidosis
A form of amyloidosis that affects the kidney. (Human Phenotype Ontology, HP_0001917)
Genes: FGA

## autosomal dominant coral-like cataract
disease cluster belonging to disease group other (Genetic Association Database)
Genes: CRYGD

## cerebral hemorrhage; cerebral infarction; stroke
disease cluster belonging to disease group cardiovascular (Genetic Association Database)
Genes: PON2

